GO term: negative regulation of centriole elongation
Species: Xenopus laevis
Database: Gene Ontology annotations
Description: Any process that stops, prevents or reduces the frequency, rate or extent of centriole elongation.
Identifier: GO:1903723
Synonyms: down regulation of centriole elongation; down-regulation of centriole elongation; downregulation of centriole elongation
Parent terms: is a negative regulation of cell cycle process; is a regulation of centriole elongation
Regulates: negatively regulates centriole elongation
Aspect: biological process
Evidence codes: ISS sequence or structural similarity

Genes annotated directly (1):
- poc5.L (POC5 centriolar protein L homeolog): acts upstream of or within, ISS
